microRNA set: viral genome replication
Species: Homo sapiens
Database: miEAA, miRPathDB GO Biological process mature

microRNAs (11):
- hsa-miR-1-3p
- hsa-miR-139-5p
- hsa-miR-146a-5p
- hsa-miR-181a-5p
- hsa-miR-203a-3p
- hsa-miR-206
- hsa-miR-21-5p
- hsa-miR-26a-5p
- hsa-miR-34a-5p
- hsa-miR-451a
- hsa-miR-625-3p
